Organism: Rattus norvegicus
Source: Alliance of Genome Resources disease annotations
Evidence codes: IEA electronic annotation

Associated genes (1):
- Slc52a2 (solute carrier family 52 member 2): implicated via orthology, IEA based on SLC52A1 (Hsa)

Disease: riboflavin deficiency
A nutritional deficiency disease that is characterized by stomatitis, cheilosis, glossitis, conjunctivitis, and anemia, develops_from vitamin B2 (riboflavin) deficiency, has symptom red chapped lips, painful swollen tongue, sore throat, blurred vision, and fatigue, and has material basis in inadequate intake, endocrine disorder, liver disorder, alcoholism, and dialysis.
Identifier: DOID:8454
Synonyms: ariboflavinosis; RBFVD; riboflavin deficiencies; riboflavin transporter deficiency type 1; RTD1; SLC52A1-RELATED CONDITION
Parent terms: is a nutritional deficiency disease; is a Vitamin B Deficiency
